# Infarction, Lacunar

Organism: Homo sapiens
Source: Harmonizome dataset DisGeNET Gene-Disease Associations
Set type: disease
Association: gene-disease associations curated from genetic association studies
Measurement: genetic association by data aggregation from genome-wide association and other genetic association studies

Genes (35):
- ABCA1 (ATP binding cassette subfamily A member 1)
- ABCC8 (ATP binding cassette subfamily C member 8)
- ACE (angiotensin I converting enzyme)
- AGT (angiotensinogen)
- AGTR1 (angiotensin II receptor type 1)
- ALDH2 (aldehyde dehydrogenase 2 family member)
- ANGPT2 (angiopoietin 2)
- APOC3 (apolipoprotein C3)
- APOE (apolipoprotein E)
- APOH (apolipoprotein H)
- ATP6AP2 (ATPase H+ transporting accessory protein 2)
- BAD (BCL2 associated agonist of cell death)
- COL3A1 (collagen type III alpha 1 chain)
- CRP (C-reactive protein)
- EDN1 (endothelin 1)
- FBN2 (fibrillin 2)
- FOXC1 (forkhead box C1)
- GPI (glucose-6-phosphate isomerase)
- HP (haptoglobin)
- IL6 (interleukin 6)
- MMP9 (matrix metallopeptidase 9)
- NOS3 (nitric oxide synthase 3)
- NOTCH3 (notch receptor 3)
- PLAT (plasminogen activator, tissue type)
- PLIN1 (perilipin 1)
- PON1 (paraoxonase 1)
- PRKCH (protein kinase C eta)
- PTGS2 (prostaglandin-endoperoxide synthase 2)
- PTX3 (pentraxin 3)
- REN (renin)
- RPSA (ribosomal protein SA)
- SERPINA3 (serpin family A member 3)
- SHC2 (SHC adaptor protein 2)
- SORBS1 (sorbin and SH3 domain containing 1)
- TNFRSF13B (TNF receptor superfamily member 13B)

Link: https://www.disgenet.org/browser/0/1/0/C0333559
